# GO0045948 positive regulation of translational initiation

Organism: Homo sapiens
Source: miEAA, miRWalk GO mature

microRNAs (27):
hsa-miR-21-5p, hsa-miR-877-3p, hsa-miR-103a-3p, hsa-miR-9-5p, hsa-miR-760, hsa-miR-92b-3p, hsa-miR-335-5p, hsa-miR-421, hsa-miR-181a-5p, hsa-miR-629-3p, hsa-miR-155-5p, hsa-miR-185-5p, hsa-miR-1-3p, hsa-miR-125a-5p, hsa-miR-503-5p, hsa-miR-505-5p, hsa-miR-1296-5p, hsa-miR-26b-5p, hsa-miR-130b-5p, hsa-miR-124-3p, hsa-miR-877-5p, hsa-miR-215-5p, hsa-miR-99a-5p, hsa-miR-98-5p, hsa-miR-16-5p,
hsa-miR-148b-3p, hsa-miR-192-5p
